maintenance of protease location in mast cell secretory granule
Canis lupus familiaris, Gene Ontology annotations

A process in which a protease is maintained in a secretory granule in a mast cell and prevented from moving elsewhere.

Identifier: GO:0033373
Synonyms: mast cell protease retention
Parent terms: is a maintenance of protein location in mast cell secretory granule; part of protease localization to mast cell secretory granule
Aspect: biological process
Evidence codes: IBA biological aspect of ancestor; IEA electronic annotation

Genes annotated directly (1):
- SRGN (serglycin): involved in, IBA; IEA
